positive regulation of urine volume
Rattus norvegicus, Gene Ontology annotations

Any process that increases the amount of urine excreted from the body over a unit of time.

Identifier: GO:0035810
Synonyms: elevation of urinary volume; increase in urine flow
Parent terms: is a regulation of urine volume
Aspect: biological process
Evidence codes: IDA direct assay; IEA electronic annotation; IEP expression pattern; IMP mutant phenotype; ISO sequence orthology; ISS sequence or structural similarity; NAS non-traceable author statement

Genes annotated directly (16):
- Ptger4 (prostaglandin E receptor 4): involved in, IMP PMID:18287210
- Nppb (natriuretic peptide B): involved in, IDA PMID:8289999
- Npr3 (natriuretic peptide receptor 3): involved in, ISS; ISO
- Ptger3 (prostaglandin E receptor 3): acts upstream of or within, ISO
- Gnai2 (G protein subunit alpha i2): involved in, IMP PMID:22459149
- Hyal2 (hyaluronidase 2): involved in, IEP (occurs in renal cortex interstitium) PMID:19635555
- Btc (betacellulin): involved in, IDA PMID:14626355
- Has2 (hyaluronan synthase 2): involved in, IEP (occurs in renal cortex interstitium) PMID:19635555
- Ednrb (endothelin receptor type B): involved in, IMP PMID:18305094
- Trpv1 (transient receptor potential cation channel, subfamily V, member 1): involved in, IDA PMID:16087784
- Adora2a (adenosine A2a receptor): involved in, IMP PMID:10070140
- Oprl1 (opioid related nociceptin receptor 1): involved in, IDA PMID:15010357
- Edn1 (endothelin 1): acts upstream of or within, ISO
- Drd2 (dopamine receptor D2): acts upstream of or within, ISO
- Avpr1a (arginine vasopressin receptor 1A): involved in, NAS PMID:1560825
- Inpp5k (inositol polyphosphate-5-phosphatase K): involved in, IEA; ISO
